GO term: L-phenylalanine transmembrane transporter activity
Species: Xenopus tropicalis
Database: Gene Ontology annotations
Description: Enables the transfer of L-phenylalanine from one side of a membrane to the other. L-phenylalanine is 2-amino-3-phenylpropanoic acid.
Identifier: GO:0015192
Synonyms: L-phenylalanine permease activity
Parent terms: is a aromatic amino acid transmembrane transporter activity; is a L-amino acid transmembrane transporter activity
Aspect: molecular function
Evidence codes: IEA electronic annotation; ISS sequence or structural similarity

Genes annotated directly (3):
- slc16a10 (solute carrier family 16 member 10): enables, IEA
- slc16a2 (solute carrier family 16, member 2 (thyroid hormone transporter)): enables, IEA
- slc43a2 (solute carrier family 43 (amino acid system L transporter), member 2): enables, ISS
